microRNA set: LOXL2
Species: Homo sapiens
Database: miEAA, miRTarBase mature

microRNAs (26):
hsa-miR-498-5p hsa-miR-4677-3p hsa-miR-4465 hsa-miR-29b-2-5p hsa-miR-26b-5p hsa-miR-3940-5p hsa-miR-218-5p hsa-miR-595 hsa-miR-128-3p hsa-miR-3681-3p hsa-miR-3691-3p hsa-miR-29b-3p hsa-miR-410-5p hsa-miR-511-3p hsa-miR-26a-5p hsa-miR-4760-5p hsa-miR-376a-5p hsa-miR-4507 hsa-miR-5697 hsa-miR-4679 hsa-miR-6793-5p hsa-miR-194-3p hsa-miR-192-5p hsa-miR-1297 hsa-miR-8061
hsa-miR-216a-3p
